Turricephaly
Homo sapiens, Human Phenotype Ontology gene annotations

Tall head relative to width and length.

Identifier: HP:0000262
Synonyms: Tall shaped cranium; Tall shaped skull; Tower cranium shape; Tower skull shape; Turricephalus
Parent terms: is a Abnormal calvaria morphology
Child terms with annotated genes: Brachyturricephaly (9); Oxycephaly (7)

Genes with this phenotype in their diseases (40):
- ACP5 (acid phosphatase 5, tartrate resistant): Spondyloenchondrodysplasia with immune dysregulation (OMIM:607944, 1/4)
- ALG14 (ALG14 UDP-N-acetylglucosaminyltransferase subunit): myopathy, epilepsy, and progressive cerebral atrophy (OMIM:619036, 2/5)
- AP1G1 (adaptor related protein complex 1 subunit gamma 1): Usmani-Riazuddin syndrome, autosomal dominant (OMIM:619467, 1/7)
- ARVCF (ARVCF delta catenin family member): 22q11.2 deletion syndrome (ORPHA:567, occasional)
- COMT (catechol-O-methyltransferase): 22q11.2 deletion syndrome (ORPHA:567, occasional)
- CRTAP (cartilage associated protein): Cole-Carpenter syndrome (ORPHA:2050, frequent)
- FERMT1 (FERM domain containing kindlin 1): Kindler epidermolysis bullosa (ORPHA:2908, occasional)
- FGFR2 (fibroblast growth factor receptor 2): Cutis gyrata-acanthosis nigricans-craniosynostosis syndrome (ORPHA:1555, very frequent); Jackson-Weiss syndrome (ORPHA:1540, very frequent); Crouzon syndrome (ORPHA:207, frequent)
- FGFR3 (fibroblast growth factor receptor 3): Crouzon syndrome-acanthosis nigricans syndrome (ORPHA:93262, frequent)
- GJA5 (gap junction protein alpha 5): chromosome 1q21.1 deletion syndrome (OMIM:612474, 1/21)
- GJA8 (gap junction protein alpha 8): chromosome 1q21.1 deletion syndrome (OMIM:612474, 1/21)
- GP1BB (glycoprotein Ib platelet subunit beta): 22q11.2 deletion syndrome (ORPHA:567, occasional)
- GPX4 (glutathione peroxidase 4): Spondylometaphyseal dysplasia, Sedaghatian type (ORPHA:93317, frequent); spondylometaphyseal dysplasia, Sedaghatian type (OMIM:250220)
- HIRA (histone cell cycle regulator): 22q11.2 deletion syndrome (ORPHA:567, occasional)
- IL11RA (interleukin 11 receptor subunit alpha): craniosynostosis and dental anomalies (OMIM:614188, occasional)
- JMJD1C (jumonji domain containing 1C): 22q11.2 deletion syndrome (ORPHA:567, occasional)
- KDM4B (lysine demethylase 4B): intellectual developmental disorder, autosomal dominant 65 (OMIM:619320, 1/9)
- MEGF8 (multiple EGF like domains 8): Carpenter syndrome (ORPHA:65759, frequent)
- MN1 (MN1 proto-oncogene, transcriptional regulator): CEBALID syndrome (OMIM:618774)
- MSX2 (msh homeobox 2): craniosynostosis 2 (OMIM:604757, 1/8)
- P4HB (prolyl 4-hydroxylase subunit beta): Cole-Carpenter syndrome (ORPHA:2050, frequent)
- PEX5 (peroxisomal biogenesis factor 5): peroxisome biogenesis disorder 2A (Zellweger) (OMIM:214110)
- POR (cytochrome p450 oxidoreductase): Congenital adrenal hyperplasia due to cytochrome P450 oxidoreductase deficiency (ORPHA:95699, occasional)
- RAB23 (RAB23, member RAS oncogene family): Carpenter syndrome (ORPHA:65759, frequent)
- RAB34 (RAB34, member RAS oncogene family): orofaciodigital syndrome 20 (OMIM:620718, 1/4)
- RECQL4 (RecQ like helicase 4): Baller-Gerold syndrome (OMIM:218600, 1/6)
- RREB1 (ras responsive element binding protein 1): 22q11.2 deletion syndrome (ORPHA:567, occasional)
- SEC24C (SEC24 homolog C, COPII component): 22q11.2 deletion syndrome (ORPHA:567, occasional)
- SEC24D (SEC24 homolog D, COPII component): Cole-Carpenter syndrome (ORPHA:2050, frequent); Cole-Carpenter syndrome 2 (OMIM:616294)
- SLC12A6 (solute carrier family 12 member 6): Corpus callosum agenesis-neuronopathy syndrome (ORPHA:1496, occasional)
- SLC25A24 (solute carrier family 25 member 24): Fontaine progeroid syndrome (OMIM:612289)
- TBCK (TBC1 domain containing kinase): hypotonia, infantile, with psychomotor retardation and characteristic facies 3 (OMIM:616900, 1/6)
- TBX1 (T-box transcription factor 1): 22q11.2 deletion syndrome (ORPHA:567, occasional)
- TRIP11 (thyroid hormone receptor interactor 11): achondrogenesis type IA (OMIM:200600, 1/1)
- TRPM3 (transient receptor potential cation channel subfamily M member 3): neurodevelopmental disorder with hypotonia, dysmorphic facies, and skeletal anomalies, with or without seizures (OMIM:620224, 1/7)
- TWIST1 (twist family bHLH transcription factor 1): TWIST1-related craniosynostosis (OMIM:123100)
- UFD1 (ubiquitin recognition factor in ER associated degradation 1): 22q11.2 deletion syndrome (ORPHA:567, occasional)
- WBP4 (WW domain binding protein 4): NEURODEVELOPMENTAL DISORDER WITH HYPOTONIA, FEEDING DIFFICULTIES, FACIAL DYSMORPHISM, AND BRAIN ABNORMALITIES (OMIM:620852, 1/3)
- ZFX (zinc finger protein X-linked): intellectual developmental disorder, X-linked, syndromic 37 (OMIM:301118, 1/16)
- ZIC1 (Zic family zinc finger 1): craniosynostosis 6 (OMIM:616602, 1/9)

Further genes annotated to more specific terms (8):
FAM20C FGFR1 FHL1 PEX1 SKI SOX6 SP7 SYT1
